Organism: Drosophila melanogaster
Source: Alliance of Genome Resources disease annotations
Evidence codes: IEA electronic annotation

Associated genes (1):
- Glys (Glycogen synthase): implicated, CEA (P{GD12070}unspecified) PMID:25059425 | implicated via orthology, IEA based on GYS1 (Hsa)

Disease: Lafora disease
A progressive myoclonus epilepsy characterized by myoclonus and/or generalized seizures, visual hallucinations, and progressive neurological decline with onset between 8 and 18 years of age that has material basis in homozygous or compound heterozygous mutation in either NHLRC1 on chromosome 6p22.3 or EPM2A on chromosome 6q24.3.
Identifier: DOID:3534
Synonyms: epilepsy, progressive myoclonic 2; EPM2; Lafora's disease; Lafora body disease; Lafora body disorder; Lafora myoclonic epilepsy
Parent terms: is a autosomal recessive disease; is a progressive myoclonus epilepsy; is a Nervous System Heredodegenerative Disorders
